TG(14:1(9Z)/20:4(8Z,11Z,14Z,17Z)/18:1(11Z))
Homo sapiens, Harmonizome dataset HMDB Metabolites of Enzymes

Link: http://www.hmdb.ca/metabolites/HMDB48301
Set type: metabolite
Association: protein-metabolite associations by manual literature curation
Measurement: association by literature curation

Genes (34):
- DGAT2 (diacylglycerol O-acyltransferase 2)
- CETP (cholesteryl ester transfer protein)
- MTTP (microsomal triglyceride transfer protein)
- APOB (apolipoprotein B)
- CPT1A (carnitine palmitoyltransferase 1A)
- LPL (lipoprotein lipase)
- PNLIP (pancreatic lipase)
- LIPC (lipase C, hepatic type)
- APOA5 (apolipoprotein A5)
- LIPE (lipase E, hormone sensitive type)
- APOE (apolipoprotein E)
- DGAT1 (diacylglycerol O-acyltransferase 1)
- P4HB (prolyl 4-hydroxylase subunit beta)
- SLC27A1 (solute carrier family 27 member 1)
- APOC3 (apolipoprotein C3)
- CPT2 (carnitine palmitoyltransferase 2)
- PLB1 (phospholipase B1)
- MOGAT3 (monoacylglycerol O-acyltransferase 3)
- CPT1B (carnitine palmitoyltransferase 1B)
- LIPF (lipase F, gastric type)
- MOGAT1 (monoacylglycerol O-acyltransferase 1)
- APOA4 (apolipoprotein A4)
- PNLIPRP1 (pancreatic lipase related protein 1)
- PNLIPRP2 (pancreatic lipase related protein 2 (gene/pseudogene))
- LIPG (lipase G, endothelial type)
- APOA1 (apolipoprotein A1)
- CD36 (CD36 molecule (CD36 blood group))
- MGLL (monoglyceride lipase)
- CES1 (carboxylesterase 1)
- CEL (carboxyl ester lipase)
- MOGAT2 (monoacylglycerol O-acyltransferase 2)
- PNPLA4 (patatin like domain 4, phospholipase and triacylglycerol lipase)
- LIPA (lipase A, lysosomal acid type)
- PNPLA3 (patatin like domain 3, 1-acylglycerol-3-phosphate O-acyltransferase)
